# hsa-miR-203

Organism: Homo sapiens
Source: Harmonizome dataset TargetScan Predicted Nonconserved microRNA Targets
Set type: microRNA
Association: target gene-microRNA associations predicted using nonconserved miRNA seed sequences
Measurement: association by computational motif search

Genes (694):
TMEM69, RASSF6, WFDC5, DNAI7, PCDHB7, COCH, IFIT3, AADAC, GBE1, HYAL4, SLC11A2, PKHD1L1, INPP1, OLA1, BCL2L11, ADAM2, EDRF1, MAGEB18, FGG, ZMYM1, SCP2D1-AS1, CCR1, FAM204A, DUS1L, TMEM116,
DPPA4, AKAP7, ZNF793, FCF1, LINC02877, RNF141, SMAD1, MYO5C, TTN, INTS14, OLFM3, EPYC, WFDC13, CLEC7A, CRISP1, PRC1, GPR18, BARD1, ZNF326, FRG2, COPS4, TLCD4, HMGA2, SCP2, SULT1E1,
OPN3, RGS21, TSHR, NIT1, ZNF440, TMPRSS11D, MAPK1, ARHGEF38, ZNF286A, ZNF286B, RPGR, GLYATL2, SCYL2, UNC13C, LRPAP1, KRT20, MYF5, ZP1, HSD17B12, MRPL1, PSMD5, DMGDH, LONRF2, HGF, IL18R1,
GBA3, ZBTB11, FRG2C, MB21D2, RALGAPA2, WASF1, CREM, SERP1, PEX2, ZCCHC10, YTHDF3, HELQ, CNOT8, SORCS1, NEK2, DMRTA1, CLSTN3, C5AR1, CYP1A2, OR11A1, JUN, KCNG4, WWC2, CERKL, DIPK2B,
ZNF112, ALG5, ALOX15, TSEN2, ABCE1, SGCD, RIF1, PCDHGA11, EXOC2, ZNF14, MMAA, GPRIN3, SNTB2, TKTL1, SLC5A10, CSH2, BCCIP, PRSS35, TC2N, PHEX, QKI, DYNLT1, DNAH5, PROM2, HS2ST1,
MICU3, CCDC112, ENKUR, SHISA3, SOX5, NBPF11, HYDIN, BCHE, IFNA1, ZNF281, RNF150, DACH2, IFT57, RPS6KA5, H2BC5, SRY, EEF1E1, IAPP, YTHDC2, B3GALT2, HERPUD2, CA12, RFX6, CCNC, DKK2,
UQCR11, SDC2, SDAD1, ACKR2, FLG2, MAPRE1, FAAP20, IFIT1, PNMA8A, ATP5MG, FAM180A, PTPN9, MCTP1, STRIP2, SP4, TRIM22, TRIM36, ZBTB24, AGK, WBP2NL, CFAP43, SEL1L3, SLC11A1, AQP4, ELAC2,
GLIPR1, KBTBD8, OTUD4, ZNF197, PAN3, CEP43, NBPF15, CAMTA1, DLX2, INSYN2A, SH2D1B, HOOK1, ZNF441, CD53, GGA2, PDHX, RBAK, ZNF680, IFNA17, MYO6, PDK2, RADX, LRRCC1, CDK5RAP2, ATP11A,
TET2, IFNA7, CISD2, RP2, LIFR, IFNA4, RBM24, TTF2, GATM, PDE8A, RELT, PRSS33, ELL2, CSGALNACT1, CCZ1B, IFNA10, NF1, COX15, CSH1, IFNA16, IFNA14, DCPH1, PLEKHG7, RBM7, GPR34,
TIA1, KRT26, EBAG9, SEM1, TRIM4, NIPSNAP3B, NIPSNAP3A, DNHD1, RNF34, PRICKLE2, CNNM3, ATP7B, MFAP5, LYRM7, RRAGD, XRN2, COL21A1, ARL10, ITSN1, PABPC4L, WASL, TAC1, CRLF3, MYOF, PTER,
OAS3, WDR36, TRAPPC13, ACTRT1, TMEM230, DEFB119, TUSC3, CR2, KLHL4, ADGRG2, NR3C1, INPP4A, CCZ1, KIF5B, LMBRD2, CALHM4, RAD50, CEACAM8, CLGN, RAD52, NRG1, SLC66A1LP, ANKRD29, TMEM37, OSBPL10,
ZNF470, NPAP1, PLEKHS1, MASP2, VPS41, DMXL2, FDXACB1, OSER1, ADPGK, C6orf118, ZNF799, GOLGA8B, CPS1, GOLGA8A, RRAS2, H3-3A, CFAP45, SLC16A7, CTTNBP2NL, AURKC, RTL8B, ADPRH, ZNF442, ZNF443, CA13,
GORASP2, FAM186A, ASB14, GPC4, LRRC40, DAW1, ZNF200, ZWILCH, LAMB4, EFCAB12, SOX12, IRX2-DT, ECHDC3, EDA2R, CCDC59, ANKRD34B, COX20, KCNC2, RIPOR2, CLUL1, PLIN3, TMEM100, DUSP12, ANGEL2, PNPLA4,
MERTK, SLC5A1, IDS, CLHC1, ASPHD2, PPHLN1, NSUN5, PCDHA9, RAD1, LYRM4, RTL9, GART, SCML4, LOX, PARP15, AMOTL1, MAL2, SLC1A3, DUS4L, CBS, ANKFY1, CARMIL1, RPL26L1, LAP3, MSTN,
FLNB, GNAO1, TLR4, ETFA, THRAP3, IL1A, RANBP3L, UBE2G1, DARS2, SEMA3A, MPDZ, INPP4B, MICOS10, ZNF689, CCDC40, DSC3, KRTAP4-11, ANKRD16, NDUFAF7, DOP1A, ITGA4, KCNIP4, DGKB, GABRE, ZNF280D,
CCR5, KLHL41, TMTC2, NAT1, MPC2, B3GNT5, ZNF761, NOCT, TLNRD1, NUP58, MFSD11, RSRC1, SNX13, IL22, EPB41L2, MAP4K3, IFNA21, AKT3, ABCA4, TMEM47, RDH12, MRTFB, TNC, NKRF, MTMR7,
PSME4, ZNF37A, KCNQ3, YIPF7, HNRNPDL, S1PR1, STAU2, GPR155, MGAM, SEC62, CCPG1, BCAR3, SYK, ATE1, BTAF1, CTAGE1, CXCL8, CEP120, SPATA6, PRXL2B, FAM241A, ZNF614, ODF2L, CDK13, ZFYVE21,
PABIR3, PCDHAC1, KATNAL2, HSDL2, NAPG, ZNF563, NPL, UGT3A1, DNAJC27, MAGEA11, BBOF1, PPA2, FRZB, SMAD9, TET1, MYEF2, OTUD6B, NGDN, BPIFB2, APCDD1, FSHR, CLEC12B, ZNF763, PRPF18, DNAAF10,
ZNF770, DOCK8, MAD2L1, PIK3C2A, OMD, LCP2, CHM, RBM44, ITPR1, PIGW, SF3B3, MBNL3, ERAP1, EGLN1, APBB1IP, COL4A4, CREBRF, SYT13, IRX2, TULP3, TYMS, RIMBP3, CD164, GAN, DPY19L2,
AVPR1A, PHIP, ZNF75A, NDUFA9, DIP2C, RIMBP3C, DPM1, UBN2, CHST2, LGALSL, USP8, RAB33B, RIMBP3B, GUF1, COL8A2, CAND1, ATF6, MFN1, ZNF320, HAL, COL12A1, RLN2, CBX3, SLC35A3, DRD1,
ALG10, PTGER3, PACRGL, PTPRS, CNGB1, DMAC2L, NIN, PDK4, NHLRC3, FAM162A, RPP14, MAP10, RLN1, LRRTM3, ACADM, CYP24A1, PSMF1, PNOC, CD1C, SMC4, ZNF765, RBM39, DCLRE1B, LSM6, GDPD4,
PRDM2, PRR27, HPCA, NEDD9, CPPED1, PCGF6, SMC5, GNB1, ENSA, RFX7, ASAP1, UBE2D3, BUB3, LDB3, HRNR, SAMD5, SETDB2, ABCB10, POGK, SYT4, TMEM192, SYNCRIP, HFE, ABHD13, EGR1,
TMEM65, PDXDC1, UFD1, OPN4, ALDH3A2, MIGA1, EPB41L4B, SLC1A2, GLRB, CCN3, SLC12A8, FREM1, UBAP2L, SNX4, ZNF215, SEC24D, PTPRK, CD109, SLC35E3, KCNJ16, NUDCD3, MEST, NSG1, NELL1, GCM2,
CSE1L, PDLIM3, HOXB3, NEMF, ZDHHC17, AK3, ANKRD37, SMIM18, CFAP97, TBX18, ADH6, USB1, TFF3, RAD51, BMP2, PARPBP, DKK1, ANKMY2, C17orf78, ZFYVE9, IFT70B, SPATA9, ZNF695, XPOT, P3H2,
CAB39L, ADAMTS6, MAPKAPK3, MYOZ2, RECQL, KCNQ5, PROS1, KCNK13, MACO1, CNPY1, GSTT1, SOWAHC, XKR9, RALGAPB, DRC3, RNF103-CHMP3, CHMP3, SLC9A9, TBCK, STAT1, BMPR1B, ICE2, ATP5PF, ARL15, DIRAS3,
SHLD2, NARS1, KIAA1328, ZNF540, RMP64, ALS2, ZNF430, KCNJ6, FZD2, PUM2, PPM1B, CCDC68, PARM1, SF3B2, GPR137C, TOR1AIP1, TMEM164, ABI3BP, NOTCH2NLA, MID1, TTC22, TYRP1, SMURF2, TPD52L1, SPICE1,
LRRC27, HDDC2, CEACAM5, TMEM182, DMP1, HDAC8, DNA2, ELP1, MCTS1, PPM1A, HHEX, NCAM2, DCAF8L1, ZNF251, PRKCI, RAPGEF4, LRRFIP1, C5AR2, RGN, PCDHB10, ZSCAN1, COG5, ITGA1, GUCA1C, ZNF292,
RNF212, C10orf53, CHRNE, UPP2, HS6ST3, ZUP1, ENTHD1, KALRN, C7orf25, MAFK, NOL10, ADAM20, EMP1, SIX4, COL4A1, LRMDA, MIB1, ALDH1A2, FAT1

Link: http://www.targetscan.org/cgi-bin/targetscan/vert_70/targetscan.cgi?mirg=hsa-miR-203
